Compounds and their targets, Probes & Drugs
Organism: Homo sapiens
Each line gives the genes, then the name.

CQW49_12470 (inhibitor; covalent) -> PD193105
CRABP2 (covalent) -> PD193100
CRABP2 (covalent) -> PD194307
CRABP2 (covalent) -> PD194804
CRABP2 (inhibitor; covalent) -> PD195435
CRBN (allosteric modulator; biochemical pActivity 5.6) -> SB-405483
CRBN (binding agent) -> Golcadomide
CRBN (binding agent; biochemical pActivity 4.83; cellular pActivity 4.83); WDR5 (binding agent; biochemical pActivity 6.9; cellular pActivity 7.14) -> MS40
CRBN (binding agent; biochemical pActivity 5.74); EP300 (binding agent; biochemical pActivity 8.02); CREBBP (binding agent; biochemical pActivity 7.96) -> CBPD-268
CRBN (binding agent; biochemical pActivity 5.85) -> TX-16
CRBN (binding agent; biochemical pActivity 7.19; cellular pActivity 7.19); FKBP1A (cellular pActivity 6.83) -> dTAG-13
CRBN (binding agent; biochemical pActivity 7.77) -> SJ995973
CRBN (binding agent; biochemical pActivity 7.92) -> TL12-186
CRBN (binding agent; biochemical pActivity 8.0; cellular pActivity 8.26) -> MD-222
CRBN (biochemical pActivity 10.7; cellular pActivity 10.7); JAK2 (biochemical pActivity 10.66; cellular pActivity 7.74); JAK3 (cellular pActivity 9.09) -> SJ10542
CRBN (biochemical pActivity 4.06) -> Dihydrouracil
CRBN (biochemical pActivity 4.17) -> N-Methylhydantoin
CRBN (biochemical pActivity 4.19) -> PD238291
CRBN (biochemical pActivity 4.19) -> PD238764
CRBN (biochemical pActivity 4.2) -> PD238567
CRBN (biochemical pActivity 4.22) -> PD238747
CRBN (biochemical pActivity 4.23); DDB1 (biochemical pActivity 5.26); IKZF3 (cellular pActivity 6.22) -> R3
CRBN (biochemical pActivity 4.25) -> PD238766
CRBN (biochemical pActivity 4.26); DDB1 (biochemical pActivity 4.26) -> PD238706
CRBN (biochemical pActivity 4.26); DDB1 (biochemical pActivity 4.26) -> PD238730
CRBN (biochemical pActivity 4.26); DDB1 (biochemical pActivity 4.26) -> PD238826
CRBN (biochemical pActivity 4.28); DDB1 (biochemical pActivity 4.59) -> PD238763
CRBN (biochemical pActivity 4.29) -> PD238430
CRBN (biochemical pActivity 4.3) -> PD238771
CRBN (biochemical pActivity 4.35) -> PD238436
CRBN (biochemical pActivity 4.37) -> PD238751
CRBN (biochemical pActivity 4.38) -> PD238431
CRBN (biochemical pActivity 4.38) -> PD238748
CRBN (biochemical pActivity 4.43) -> PD238429
CRBN (biochemical pActivity 4.46); DPYD (modulator) -> URACIL
CRBN (biochemical pActivity 4.52) -> PD238835
CRBN (biochemical pActivity 4.52); DDB1 (biochemical pActivity 4.52) -> PAG 4'-piperazine (hydrochloride)
CRBN (biochemical pActivity 4.52); DDB1 (biochemical pActivity 4.52) -> PD238829
CRBN (biochemical pActivity 4.6) -> ZXH-1-086
CRBN (biochemical pActivity 4.63); DDB1 (biochemical pActivity 4.63) -> PD238757
